Gene list: PMC6021929 F2
Species: Homo sapiens
Database: Enrichr library PFOCR Pathways 2023
Study: PMC6021929
Set type: genes read from a pathway figure of a published paper
Resource: https://pfocr.wikipathways.org/

Genes (13):
- BMAL1 (basic helix-loop-helix ARNT like 1)
- DLG4 (discs large MAGUK scaffold protein 4)
- EMCN (endomucin)
- FSCN1 (fascin actin-bundling protein 1)
- GRIA2 (glutamate ionotropic receptor AMPA type subunit 2)
- NSF (N-ethylmaleimide sensitive factor, vesicle fusing ATPase)
- PDE3A (phosphodiesterase 3A)
- RASGRF2 (Ras protein specific guanine nucleotide releasing factor 2)
- RGS2 (regulator of G protein signaling 2)
- SBSN (suprabasin)
- SRR (serine racemase)
- TNIK (TRAF2 and NCK interacting kinase)
- VCAN (versican)
